WAY-388258
Homo sapiens, Probes & Drugs

Targets (9):
- FFP: biochemical pActivity 5.45
- APOBEC3G (apolipoprotein B mRNA editing enzyme catalytic subunit 3G): biochemical pActivity 4.91
- HPGD (15-hydroxyprostaglandin dehydrogenase): biochemical pActivity 5.0
- FBXO3 (F-box protein 3): biochemical pActivity 4.75
- DUSP3 (dual specificity phosphatase 3): biochemical pActivity 5.75
- MAPT (microtubule associated protein tau): biochemical pActivity 4.7
- PTPN7 (protein tyrosine phosphatase non-receptor type 7): biochemical pActivity 5.38
- ALDH1A1 (aldehyde dehydrogenase 1 family member A1): biochemical pActivity 4.65
- HSD17B10 (hydroxysteroid 17-beta dehydrogenase 10): biochemical pActivity 6.2
